BL2445 (SAFB)
Homo sapiens, Harmonizome dataset NURSA Protein Complexes

Set type: protein complex
Association: protein-protein complex associations by identification of protein in complex recovered using IP-MS
Measurement: protein complex by immuno-precipitation followed by mass spectrometry

Genes (225):
ELOC, EXOSC3, HSPB1, PHF3, LMNA, SNRNP200, HNRNPUL2, H2AC25, PRPF8, QKI, RBM15, EIF4A2, GSTM3, RAVER1, GNL3L, PCNT, NONO, DDX5, HNRNPA1L2, PRPF40A, TBC1D20, TKT, SNRPE, PCBP2, DDX3X,
HSPA1A, NAT10, VIRMA, TOP1, PABPC4, G3BP2, HDAC2, RPP38, ERH, U2AF1, MATR3, TAF4, DDX21, SRSF10, SNRPD3, KPNA2, GMIP, CHTOP, PCBP1, RPL10A, MTHFS, PCBP3, CHD8, TRIP12, TBC1D4,
RCOR1, RALGPS1, TUBB, TOX4, HNRNPH3, GSTM2, RPS14, ARFGAP2, POLR1C, TUBB3, SNU13, H2AC12, FIP1L1, SRSF9, RBMX, TUBA1C, FLNA, WTAP, HNRNPA1, PDCD11, TUBB2B, RPS24, SAFB, DONSON, PBRM1,
HSPA5, CDK9, RBBP4, RPS18, HSPA1B, PTBP1, DSP, RPL31, HNRNPU, PPP1R10, HNRNPF, GSTP1, MYH9, NOP10, HDLBP, UBC, DDX17, RPL27, ACTG1, DDX52, RFC1, RACGAP1, NPM1, TPR, HCFC1,
SOBP, AHNAK, ARID2, ANKRD52, EFTUD2, ANKRD28, CBLL1, PCMT1, SF3B3, DKC1, YBX1, NFRKB, HSPA1L, CHD4, RPL8, POLR1G, TRIM28, PUM1, RPS8, PABPC1, NUMA1, UBAP2L, U2AF2, TUBB4B, TRRAP,
KIF21A, HNRNPH1, RBM6, FUBP1, PPP6R3, RPS4X, DHX8, ACTB, MKI67, HNRNPR, RPLP0, RGS22, RPLP2, DIDO1, TOP2A, DCD, SMARCA4, GTF2I, MYO9A, SMARCC2, PRPF4, RPS3, TAF10, HNRNPK, YLPM1,
SAFB2, CBR1, SLTM, UBQLN1, TRA2A, PRP4K, NOLC1, RPL11, EEF1A1, IQGAP1, SRRM2, HNRNPA3, SPTAN1, SYNCRIP, BYSL, FNDC1, MYL6, ALYREF, TRA2B, PRMT5, RPS16, RBMXL1, HNRNPM, POLDIP3, G3BP1,
SSB, SFPQ, SHROOM3, MVP, PPP3CA-DT, RPS13, PPP1R3F, NUCLEOLIN, SRSF1, SUPT16H, RBM26, CAPRIN1, ZNF326, HNRNPA2B1, H1-10, USP9X, CDK12, FLG2, ZFR, SPTBN1, RBM25, HELLS, RBM39, HNRNPD, PIK3R2,
PPP6C, SMC3, HNRNPC, TCOF1, MED16, TOP2B, ACTL6A, NHP2, DHX9, RIF1, RFC3, CDC5L, RBM12B, DDX46, SF3B2, ALDOA, MTA3, CCAR1, TUBB6, SRRT, NOP58, KIF5C, HNRNPH2, HSPA8, RPS19
